Organism: Xenopus laevis
Source: Xenbase phenotype annotations

Genes whose perturbation gives this phenotype (4):
- lbx1.L (ladybird homeobox 1 L homeolog): mRNA injection PMID:16339190
- lbx1.S (ladybird homeobox 1 S homeolog): mRNA injection PMID:16339190
- myod1.L (myogenic differentiation 1 L homeolog): mRNA injection PMID:16339190
- myod1.S (myogenic differentiation 1 S homeolog): mRNA injection PMID:16339190

Phenotype: increased size of the myotome
An increase in the size of the myotome.
Identifier: XPO:0103386
Synonyms: enlarged myotome
